hydrazine
Homo sapiens, Harmonizome dataset CTD Gene-Chemical Interactions

An azane that has formula H4N2. (Chemical Entities of Biological Interest Ontology, CHEBI_15571)

Link: http://ctdbase.org/detail.go?type=chem&acc=C029424
Set type: chemical
Association: gene-chemical associations by manual literature curation
Measurement: association by literature curation

Genes (22):
- ALDH1L1 (aldehyde dehydrogenase 1 family member L1)
- APOA4 (apolipoprotein A4)
- APOE (apolipoprotein E)
- COMT (catechol-O-methyltransferase)
- CYP2E1 (cytochrome P450 family 2 subfamily E member 1)
- DDT (D-dopachrome tautomerase)
- FBP1 (fructose-bisphosphatase 1)
- GAD2 (glutamate decarboxylase 2)
- HSPA5 (heat shock protein family A (Hsp70) member 5)
- HSPA9 (heat shock protein family A (Hsp70) member 9)
- KRT18 (keratin 18)
- KRT8 (keratin 8)
- NDUFS1 (NADH:ubiquinone oxidoreductase core subunit S1)
- PON1 (paraoxonase 1)
- RBP1 (retinol binding protein 1)
- RGN (regucalcin)
- SLC6A12 (solute carrier family 6 member 12)
- SOD1 (superoxide dismutase 1)
- TPM3 (tropomyosin 3)
- TTR (transthyretin)
- VCP (valosin containing protein)
- XIAP (X-linked inhibitor of apoptosis)
